Organism: Homo sapiens
Source: miEAA, KEGG mature (part 2 of 2)

microRNAs, continued:
hsa-miR-6868-3p, hsa-miR-185-5p, hsa-miR-4664-5p, hsa-miR-6772-5p, hsa-miR-2053, hsa-miR-4673, hsa-miR-609, hsa-miR-6729-3p, hsa-miR-149-3p, hsa-miR-6740-3p, hsa-miR-876-3p, hsa-miR-519a-5p, hsa-miR-181d-5p, hsa-miR-4723-3p, hsa-miR-378g, hsa-miR-7108-3p, hsa-miR-572, hsa-miR-4436b-5p, hsa-miR-623, hsa-miR-3659, hsa-miR-548f-3p, hsa-miR-302a-3p, hsa-miR-3612, hsa-miR-1470, hsa-miR-4253,
hsa-miR-100-3p, hsa-miR-5681b, hsa-miR-512-5p, hsa-miR-4309, hsa-miR-655-3p, hsa-miR-4289, hsa-miR-6885-3p, hsa-miR-3139, hsa-miR-6778-3p, hsa-miR-3065-3p, hsa-miR-146a-5p, hsa-miR-6128, hsa-miR-27b-3p, hsa-miR-183-5p, hsa-miR-192-3p, hsa-miR-4500, hsa-miR-943, hsa-miR-1273h-3p, hsa-miR-6512-5p, hsa-miR-501-5p, hsa-miR-3689a-5p, hsa-miR-3116, hsa-miR-20a-5p, hsa-miR-4524b-3p, hsa-miR-6752-5p,
hsa-miR-4708-5p, hsa-miR-2117, hsa-miR-6797-5p, hsa-miR-6829-3p, hsa-miR-191-3p, hsa-miR-556-5p, hsa-miR-4487, hsa-miR-595, hsa-miR-6812-5p, hsa-miR-4666b, hsa-miR-4781-3p, hsa-miR-6893-5p, hsa-miR-378b, hsa-miR-4728-3p, hsa-miR-661, hsa-miR-449c-5p, hsa-miR-4256, hsa-miR-7974, hsa-miR-3183, hsa-miR-3147, hsa-miR-6511a-5p, hsa-miR-7975, hsa-miR-19b-3p, hsa-miR-378f, hsa-miR-1303,
hsa-miR-8075, hsa-miR-4537, hsa-miR-2114-5p, hsa-miR-494-3p, hsa-miR-4773, hsa-miR-7850-5p, hsa-miR-3690, hsa-miR-1178-3p, hsa-miR-4529-3p, hsa-miR-657, hsa-miR-3927-3p, hsa-miR-1202, hsa-miR-4468, hsa-miR-196a-3p, hsa-miR-3190-3p, hsa-miR-4284, hsa-miR-6878-3p, hsa-miR-361-5p, hsa-miR-3691-3p, hsa-miR-6813-5p, hsa-miR-525-5p, hsa-miR-6503-5p, hsa-miR-1262, hsa-miR-619-5p, hsa-miR-374a-3p,
hsa-miR-4296, hsa-miR-576-5p, hsa-miR-6780b-5p, hsa-miR-6507-3p, hsa-miR-5690, hsa-miR-34a-5p, hsa-miR-3170, hsa-miR-4520-2-3p, hsa-miR-4691-5p, hsa-miR-4281, hsa-miR-8055, hsa-miR-543, hsa-miR-4430, hsa-miR-4511, hsa-miR-548y, hsa-miR-148b-3p, hsa-miR-4727-5p, hsa-miR-4421, hsa-miR-6861-5p, hsa-miR-541-3p, hsa-miR-216a-5p, hsa-miR-6893-3p, hsa-miR-4659a-3p, hsa-miR-3187-3p, hsa-miR-429,
hsa-miR-5189-3p, hsa-miR-6847-5p, hsa-miR-4735-5p, hsa-miR-5006-5p, hsa-miR-4329, hsa-miR-34a-3p, hsa-miR-4689, hsa-miR-2115-3p, hsa-miR-1182, hsa-miR-6813-3p, hsa-miR-584-3p, hsa-miR-340-5p, hsa-miR-4713-5p, hsa-miR-4687-3p, hsa-miR-4794, hsa-miR-642a-3p, hsa-miR-3689a-3p, hsa-miR-484, hsa-miR-3117-3p, hsa-miR-5702, hsa-miR-4762-5p, hsa-miR-4420, hsa-miR-7854-3p, hsa-miR-139-5p, hsa-miR-423-5p,
hsa-miR-6752-3p, hsa-miR-19a-3p, hsa-miR-6764-5p, hsa-miR-6794-5p, hsa-miR-221-3p, hsa-miR-6866-3p, hsa-miR-6735-5p, hsa-miR-2681-5p, hsa-miR-7110-5p, hsa-miR-5587-3p, hsa-miR-2355-5p, hsa-miR-6734-5p, hsa-miR-18a-3p, hsa-miR-548a-3p, hsa-miR-6509-5p, hsa-let-7f-5p, hsa-miR-526a-5p, hsa-miR-4282, hsa-miR-4436b-3p, hsa-miR-22-5p, hsa-miR-6865-3p, hsa-miR-509-3-5p, hsa-miR-30e-3p, hsa-miR-31-5p, hsa-miR-621,
hsa-miR-526b-3p, hsa-miR-550a-3-5p, hsa-miR-212-3p, hsa-miR-181b-2-3p, hsa-miR-935, hsa-miR-5003-3p, hsa-miR-4318, hsa-miR-3977, hsa-miR-548aj-3p, hsa-miR-1972, hsa-miR-4418, hsa-miR-3666, hsa-miR-642b-5p, hsa-miR-4304, hsa-miR-1269b, hsa-miR-520f-3p, hsa-miR-8066, hsa-miR-4644, hsa-miR-3614-5p, hsa-miR-148a-5p, hsa-miR-548w, hsa-miR-5001-3p, hsa-miR-24-3p, hsa-miR-195-5p, hsa-miR-128-3p,
hsa-miR-875-3p, hsa-miR-744-3p, hsa-miR-539-5p, hsa-miR-3125, hsa-miR-4453, hsa-miR-570-5p, hsa-miR-3619-3p, hsa-miR-6740-5p, hsa-miR-3133, hsa-miR-5685, hsa-miR-2052, hsa-miR-4677-5p, hsa-miR-1227-5p, hsa-miR-548k, hsa-miR-6754-5p, hsa-miR-4490, hsa-miR-4273, hsa-miR-519a-3p, hsa-miR-8084, hsa-miR-106a-3p, hsa-miR-5008-5p, hsa-miR-3194-5p, hsa-miR-323a-5p, hsa-miR-608, hsa-miR-548j-5p,
hsa-miR-676-5p, hsa-miR-6841-5p, hsa-miR-16-2-3p, hsa-miR-1249-5p, hsa-miR-6516-5p, hsa-miR-6780b-3p, hsa-miR-6728-5p, hsa-miR-4531, hsa-miR-767-3p, hsa-miR-30e-5p, hsa-miR-506-5p, hsa-miR-200a-3p, hsa-miR-517-5p, hsa-miR-4678, hsa-miR-3912-3p, hsa-miR-5590-5p, hsa-miR-578, hsa-miR-767-5p, hsa-miR-548bb-3p, hsa-miR-425-5p, hsa-miR-6789-3p, hsa-miR-8080, hsa-miR-7977, hsa-miR-944, hsa-miR-6790-3p,
hsa-miR-372-3p, hsa-miR-5588-3p, hsa-miR-6787-3p, hsa-miR-130a-3p, hsa-miR-4638-5p, hsa-miR-548v, hsa-miR-501-3p, hsa-miR-9-5p, hsa-miR-5590-3p, hsa-miR-455-3p, hsa-miR-371a-5p, hsa-miR-130a-5p, hsa-miR-129-5p, hsa-miR-6889-5p, hsa-miR-4646-5p, hsa-miR-3118, hsa-miR-30c-1-3p, hsa-miR-219a-5p, hsa-miR-23b-3p, hsa-miR-5689, hsa-miR-4731-3p, hsa-miR-548ay-5p, hsa-miR-4322, hsa-miR-4672, hsa-miR-548a-5p,
hsa-miR-4774-5p, hsa-miR-548ak, hsa-miR-3613-3p, hsa-miR-6846-3p, hsa-miR-4486, hsa-miR-6883-3p, hsa-miR-6761-5p, hsa-miR-4649-3p, hsa-miR-7160-5p, hsa-miR-7846-3p, hsa-miR-6788-5p, hsa-miR-4638-3p, hsa-miR-3143, hsa-miR-369-3p, hsa-miR-4485-5p, hsa-miR-1290, hsa-miR-1292-5p, hsa-miR-6771-3p, hsa-miR-4701-5p, hsa-miR-5700, hsa-miR-4699-3p, hsa-miR-380-5p, hsa-miR-520f-5p, hsa-miR-377-5p, hsa-miR-654-3p,
hsa-miR-7114-3p, hsa-miR-3620-5p, hsa-miR-371a-3p, hsa-miR-587, hsa-miR-1296-5p, hsa-miR-1193, hsa-miR-626, hsa-miR-4517, hsa-miR-4763-3p, hsa-miR-423-3p, hsa-miR-218-5p, hsa-miR-6800-3p, hsa-miR-4533, hsa-miR-769-3p, hsa-miR-3914, hsa-miR-188-3p, hsa-miR-6514-3p, hsa-miR-181a-5p, hsa-miR-3178, hsa-miR-5089-3p, hsa-miR-381-3p, hsa-miR-4697-3p, hsa-miR-3667-5p, hsa-miR-521, hsa-miR-214-3p,
hsa-miR-1266-3p, hsa-miR-1224-3p, hsa-miR-153-5p, hsa-miR-122b-3p, hsa-miR-4760-5p, hsa-miR-6857-5p, hsa-miR-518f-5p, hsa-miR-1285-5p, hsa-miR-6072, hsa-miR-519c-3p, hsa-miR-4680-5p, hsa-miR-21-3p, hsa-miR-3180, hsa-miR-1252-3p, hsa-miR-5706, hsa-miR-6736-5p, hsa-miR-331-5p, hsa-miR-4775, hsa-miR-1910-5p, hsa-miR-5585-3p, hsa-miR-548j-3p, hsa-miR-1914-3p, hsa-miR-6756-3p, hsa-miR-8068, hsa-miR-452-5p,
hsa-miR-4776-3p, hsa-miR-4701-3p, hsa-miR-5584-5p, hsa-miR-7704, hsa-miR-197-3p, hsa-miR-5093, hsa-miR-2392, hsa-miR-1250-3p, hsa-miR-520a-5p, hsa-miR-6894-3p, hsa-miR-149-5p, hsa-miR-4477a, hsa-miR-6739-5p, hsa-miR-3064-3p, hsa-miR-1237-5p, hsa-miR-652-3p, hsa-miR-548at-3p, hsa-miR-6867-3p, hsa-miR-4797-5p, hsa-miR-130b-3p, hsa-miR-215-3p, hsa-miR-6124, hsa-miR-1295b-5p, hsa-miR-3689b-3p, hsa-miR-519e-5p,
hsa-miR-6507-5p, hsa-miR-506-3p, hsa-miR-190a-3p, hsa-miR-379-3p, hsa-miR-3120-5p, hsa-miR-144-5p, hsa-miR-6874-5p, hsa-miR-6794-3p, hsa-miR-640, hsa-miR-3616-5p, hsa-miR-671-5p, hsa-miR-216b-5p, hsa-miR-622, hsa-miR-6789-5p, hsa-miR-548ab, hsa-miR-523-5p, hsa-miR-486-3p, hsa-miR-380-3p, hsa-miR-95-3p, hsa-miR-4749-3p, hsa-miR-6816-5p, hsa-miR-4772-3p, hsa-miR-1279, hsa-miR-3689e, hsa-miR-135b-5p,
hsa-miR-382-3p, hsa-miR-1234-3p, hsa-miR-4645-3p, hsa-miR-302c-5p, hsa-miR-142-3p, hsa-miR-1304-3p, hsa-miR-4697-5p, hsa-miR-146b-5p, hsa-miR-6751-5p, hsa-miR-4524a-5p, hsa-miR-205-5p, hsa-miR-520e-3p, hsa-miR-4290, hsa-miR-4262, hsa-miR-337-3p, hsa-miR-466, hsa-miR-4478, hsa-miR-3163, hsa-miR-6845-5p, hsa-miR-6859-3p, hsa-miR-4295, hsa-miR-4749-5p, hsa-miR-6769b-5p, hsa-miR-6845-3p, hsa-miR-339-5p,
hsa-miR-6826-3p, hsa-miR-4633-3p, hsa-miR-4753-3p, hsa-miR-378a-3p, hsa-miR-4271, hsa-miR-199b-3p, hsa-miR-8067, hsa-miR-6791-5p, hsa-miR-8073, hsa-miR-7-2-3p, hsa-miR-4700-3p, hsa-miR-7158-3p, hsa-miR-497-5p, hsa-miR-766-5p, hsa-miR-412-3p, hsa-miR-4530, hsa-miR-181a-2-3p, hsa-miR-4471, hsa-miR-4782-5p, hsa-miR-6866-5p, hsa-miR-195-3p, hsa-miR-298, hsa-miR-3614-3p, hsa-miR-3182, hsa-miR-125a-5p,
hsa-miR-6817-3p, hsa-miR-744-5p, hsa-miR-8072, hsa-miR-4526, hsa-miR-5007-3p, hsa-miR-548c-3p, hsa-miR-4793-3p, hsa-miR-5580-3p, hsa-miR-23c, hsa-miR-4768-3p, hsa-miR-133b, hsa-miR-3142, hsa-miR-550a-3p, hsa-miR-2114-3p, hsa-miR-496, hsa-miR-3929, hsa-miR-5006-3p, hsa-miR-3663-3p, hsa-miR-8087, hsa-miR-4639-3p, hsa-miR-3180-3p, hsa-miR-665, hsa-miR-6807-5p, hsa-miR-4699-5p, hsa-miR-552-3p,
hsa-miR-6746-5p, hsa-miR-6768-3p, hsa-miR-3927-5p, hsa-miR-6787-5p, hsa-miR-8059, hsa-miR-548e-5p, hsa-miR-513c-5p, hsa-miR-3649, hsa-miR-25-3p, hsa-miR-200b-5p, hsa-miR-5190, hsa-miR-4789-3p, hsa-miR-1266-5p, hsa-miR-203a-3p, hsa-miR-424-5p, hsa-miR-101-5p, hsa-miR-6882-5p, hsa-miR-5692c, hsa-miR-6872-3p, hsa-miR-1233-3p, hsa-miR-4538, hsa-miR-6793-3p, hsa-miR-6831-5p, hsa-miR-559, hsa-miR-3130-3p,
hsa-miR-6843-3p, hsa-miR-5695, hsa-miR-3910, hsa-miR-1288-5p, hsa-miR-6804-5p, hsa-miR-191-5p, hsa-miR-132-3p, hsa-miR-655-5p, hsa-miR-9-3p, hsa-miR-519d-3p, hsa-miR-384, hsa-miR-4750-3p, hsa-miR-23a-3p, hsa-miR-3180-5p, hsa-miR-6823-3p, hsa-miR-1343-3p, hsa-miR-4540, hsa-miR-4310, hsa-miR-6769a-5p, hsa-miR-6085, hsa-miR-6894-5p, hsa-miR-424-3p, hsa-miR-4694-3p, hsa-miR-3686, hsa-miR-580-5p,
hsa-miR-1911-3p, hsa-miR-4675, hsa-miR-597-3p, hsa-miR-708-5p, hsa-miR-4325, hsa-miR-877-3p, hsa-miR-4643, hsa-miR-876-5p, hsa-miR-342-3p, hsa-miR-1537-5p, hsa-miR-6749-5p, hsa-miR-30d-5p, hsa-miR-3922-5p, hsa-miR-7159-5p, hsa-miR-99b-3p, hsa-miR-6879-5p, hsa-miR-203a-5p, hsa-miR-577, hsa-miR-4441, hsa-miR-4498, hsa-miR-518e-5p, hsa-miR-126-3p, hsa-miR-889-3p, hsa-miR-7152-5p, hsa-miR-211-3p,
hsa-let-7g-3p, hsa-miR-4659a-5p, hsa-miR-6747-3p, hsa-miR-4704-5p, hsa-miR-3622a-3p, hsa-miR-3622b-3p, hsa-miR-365a-3p, hsa-miR-4731-5p, hsa-miR-718, hsa-miR-4645-5p, hsa-miR-345-5p, hsa-miR-4474-3p, hsa-miR-4448, hsa-miR-4679, hsa-miR-182-3p, hsa-miR-6763-5p, hsa-miR-563, hsa-miR-2276-5p, hsa-miR-196a-5p, hsa-miR-6881-3p, hsa-miR-888-3p, hsa-miR-519d-5p, hsa-miR-613, hsa-miR-675-3p, hsa-miR-3132,
hsa-miR-5010-3p, hsa-miR-4726-5p, hsa-miR-138-5p, hsa-miR-141-3p, hsa-miR-4472, hsa-miR-374a-5p, hsa-miR-27a-5p, hsa-miR-3119, hsa-miR-541-5p, hsa-miR-7154-5p, hsa-miR-4786-3p, hsa-miR-1307-3p, hsa-miR-3648, hsa-miR-3123, hsa-miR-3529-3p, hsa-miR-5187-5p, hsa-miR-6747-5p, hsa-miR-1272, hsa-miR-5000-5p, hsa-miR-192-5p, hsa-miR-5687, hsa-miR-19a-5p, hsa-miR-644a, hsa-miR-873-3p, hsa-miR-2113,
hsa-miR-4714-3p, hsa-miR-26a-5p, hsa-miR-7156-3p, hsa-miR-1229-5p, hsa-miR-6753-5p, hsa-miR-6810-5p, hsa-miR-6733-3p, hsa-miR-3976, hsa-miR-5004-3p, hsa-miR-503-5p, hsa-miR-524-5p, hsa-miR-18b-5p, hsa-miR-4761-5p, hsa-miR-548x-3p, hsa-miR-513b-3p, hsa-miR-548m, hsa-miR-8060, hsa-miR-3606-3p, hsa-miR-323b-3p, hsa-miR-203b-3p, hsa-miR-4456, hsa-miR-6769a-3p, hsa-miR-4283, hsa-miR-4254, hsa-miR-6744-3p,
hsa-miR-4692, hsa-miR-3650, hsa-miR-5583-3p, hsa-miR-133a-5p, hsa-miR-3615, hsa-miR-564, hsa-miR-6870-3p, hsa-miR-96-5p, hsa-miR-875-5p, hsa-miR-374b-5p, hsa-miR-6506-5p, hsa-miR-4651, hsa-miR-4747-5p, hsa-miR-6760-3p, hsa-miR-6846-5p, hsa-miR-7151-5p, hsa-miR-548ay-3p, hsa-miR-4274, hsa-miR-650, hsa-miR-330-5p, hsa-miR-3173-3p, hsa-miR-502-5p, hsa-miR-548ba, hsa-miR-210-3p, hsa-miR-365b-3p,
hsa-miR-376b-3p, hsa-miR-599, hsa-miR-6759-5p, hsa-miR-4686, hsa-miR-200b-3p, hsa-miR-100-5p, hsa-miR-1288-3p, hsa-miR-4270, hsa-miR-653-3p, hsa-miR-1208, hsa-miR-375-3p, hsa-miR-7111-5p, hsa-miR-6890-5p, hsa-miR-302c-3p, hsa-miR-6808-3p, hsa-miR-4761-3p, hsa-miR-6783-3p, hsa-miR-1200, hsa-miR-151a-3p, hsa-miR-3121-3p, hsa-miR-19b-1-5p, hsa-miR-1-3p, hsa-miR-6719-3p, hsa-miR-6131, hsa-miR-3975,
hsa-miR-152-5p, hsa-miR-4660, hsa-miR-187-3p, hsa-miR-548aq-5p, hsa-miR-561-3p, hsa-miR-634, hsa-miR-498-5p, hsa-miR-144-3p, hsa-miR-4251, hsa-miR-6073, hsa-miR-490-5p, hsa-miR-1233-5p, hsa-miR-544a, hsa-miR-3177-3p, hsa-miR-5692a, hsa-miR-181b-5p, hsa-miR-505-5p, hsa-miR-4728-5p, hsa-miR-6089, hsa-miR-3611, hsa-miR-603, hsa-miR-6741-3p, hsa-miR-4698, hsa-miR-4657, hsa-miR-4314,
hsa-miR-520d-5p, hsa-miR-758-5p, hsa-miR-488-5p, hsa-miR-766-3p, hsa-miR-6836-3p, hsa-miR-4736, hsa-miR-6768-5p, hsa-miR-8078, hsa-miR-589-3p, hsa-miR-449b-3p, hsa-miR-545-3p, hsa-miR-1468-3p, hsa-miR-450a-1-3p, hsa-miR-6090, hsa-miR-1275, hsa-miR-5579-3p, hsa-miR-518d-5p, hsa-miR-937-5p, hsa-miR-135a-5p, hsa-miR-548ae-3p, hsa-miR-130b-5p, hsa-miR-3674, hsa-miR-4316, hsa-miR-504-5p, hsa-miR-3941,
hsa-miR-7112-3p, hsa-miR-30d-3p, hsa-miR-15b-5p, hsa-miR-10b-5p, hsa-miR-196b-5p, hsa-miR-148a-3p, hsa-miR-199a-5p, hsa-miR-3682-3p, hsa-miR-542-5p, hsa-miR-378h, hsa-miR-4519, hsa-miR-1914-5p, hsa-miR-6782-5p, hsa-miR-31-3p, hsa-miR-670-5p, hsa-miR-4714-5p, hsa-miR-99b-5p, hsa-miR-6880-5p, hsa-miR-1245b-5p, hsa-miR-6749-3p, hsa-miR-4715-3p, hsa-miR-4439, hsa-miR-301a-3p, hsa-miR-6886-3p, hsa-miR-222-3p,
hsa-miR-4539, hsa-miR-4656, hsa-miR-4287, hsa-miR-4667-3p, hsa-miR-1257, hsa-miR-6821-5p, hsa-miR-3678-3p, hsa-miR-6849-3p, hsa-miR-1253, hsa-miR-5047, hsa-miR-203b-5p, hsa-miR-4648, hsa-miR-636, hsa-miR-218-2-3p, hsa-miR-342-5p, hsa-miR-548ae-5p, hsa-miR-6738-3p, hsa-miR-6765-5p, hsa-miR-147a, hsa-miR-489-3p, hsa-miR-1199-3p, hsa-miR-324-3p, hsa-miR-4484, hsa-miR-1237-3p, hsa-miR-7110-3p,
hsa-miR-5692b, hsa-miR-3668, hsa-miR-383-5p, hsa-miR-125b-2-3p, hsa-miR-520g-5p, hsa-miR-5703, hsa-miR-16-1-3p, hsa-miR-6881-5p, hsa-miR-3936, hsa-miR-3192-5p, hsa-miR-320a-3p, hsa-miR-7702, hsa-miR-548ar-3p, hsa-miR-5587-5p, hsa-miR-302b-3p, hsa-miR-548g-5p, hsa-miR-6799-5p, hsa-miR-510-5p, hsa-let-7a-3p, hsa-miR-6841-3p, hsa-miR-432-5p, hsa-miR-5586-3p, hsa-miR-4801, hsa-miR-7162-3p, hsa-miR-519b-3p,
hsa-miR-6765-3p, hsa-miR-548b-5p, hsa-miR-548as-3p, hsa-miR-451b, hsa-miR-6819-3p, hsa-miR-3714, hsa-miR-4719, hsa-miR-6729-5p, hsa-miR-3150b-3p, hsa-miR-4659b-5p, hsa-miR-181c-5p, hsa-miR-5697, hsa-miR-223-5p, hsa-miR-3136-5p, hsa-miR-136-3p, hsa-miR-6716-5p, hsa-miR-3153, hsa-miR-136-5p, hsa-miR-5009-3p, hsa-miR-5010-5p, hsa-miR-7705, hsa-miR-6756-5p, hsa-miR-522-5p, hsa-miR-3126-5p, hsa-miR-98-5p,
hsa-miR-664a-5p, hsa-miR-550a-5p, hsa-miR-6853-3p, hsa-miR-548h-3p, hsa-miR-5100, hsa-miR-6773-3p, hsa-miR-184, hsa-miR-4722-5p, hsa-miR-5087, hsa-miR-6890-3p, hsa-miR-6838-5p, hsa-miR-6891-3p, hsa-miR-454-5p, hsa-miR-6513-3p, hsa-miR-4654, hsa-miR-3665, hsa-miR-508-5p, hsa-miR-301b-5p, hsa-miR-6803-3p, hsa-miR-297, hsa-miR-942-5p, hsa-miR-6754-3p, hsa-miR-6798-5p, hsa-miR-548ac, hsa-miR-516b-5p,
hsa-miR-513c-3p, hsa-miR-1260b, hsa-miR-4293, hsa-miR-532-3p, hsa-miR-548b-3p, hsa-miR-409-3p, hsa-miR-4778-3p, hsa-miR-4725-5p, hsa-miR-6791-3p, hsa-miR-520c-3p, hsa-miR-6770-5p, hsa-miR-4252, hsa-miR-514a-5p, hsa-miR-4467, hsa-miR-29b-2-5p, hsa-miR-939-5p, hsa-miR-3944-5p, hsa-miR-452-3p, hsa-miR-3160-3p, hsa-miR-6887-3p, hsa-miR-3188, hsa-miR-1289, hsa-miR-6792-5p, hsa-miR-5693, hsa-miR-4717-5p,
hsa-miR-514b-3p, hsa-miR-202-3p, hsa-miR-654-5p, hsa-miR-6816-3p, hsa-miR-378a-5p, hsa-miR-7703, hsa-miR-6877-5p, hsa-miR-6720-5p, hsa-miR-548aj-5p, hsa-miR-762, hsa-miR-7106-3p, hsa-miR-6805-5p, hsa-miR-3924

microRNA set: Oxytocin signaling pathway
